Set: Lower Urinary Tract Symptoms
Species: Homo sapiens
Database: Enrichr library DisGeNET
Set type: genes associated with a disease
Resource: https://www.disgenet.org

Genes (12):
- VDR (vitamin D receptor)
- PPP1R14A (protein phosphatase 1 regulatory inhibitor subunit 14A)
- MCM5 (minichromosome maintenance complex component 5)
- ADRB3 (adrenoceptor beta 3)
- AR (androgen receptor)
- PDE5A (phosphodiesterase 5A)
- KLK3 (kallikrein related peptidase 3)
- GATA6 (GATA binding protein 6)
- GNRH1 (gonadotropin releasing hormone 1)
- ADRA1A (adrenoceptor alpha 1A)
- ATM (ATM serine/threonine kinase)
- GATA3 (GATA binding protein 3)
